# Ewing-like sarcoma

Organism: Homo sapiens
Source: DisGeNET, all sources
Class: Neoplastic Process

Score below 0.1, mostly text-mined (10):
CIC BCOR CCNB3 APC CASP1 EWSR1 FOXO4 NFATC2 CES2 DUX4

UMLS: C4727985
